# Linoleic acid metabolism

Organism: Homo sapiens
Source: Enrichr library BioPlanet 2019
Set type: genes taking part in a curated pathway
Resource: https://tripod.nih.gov/bioplanet/

Genes (35):
ELOVL5, CYP3A5, PLA2G5, CYP3A4, PLA2G4B, PLA2G4A, CYP2C19, PLA2G3, ABCD1, PLA2G6, FADS1, CYP1A2, CYP2J2, PLA2G2E, PLA2G2C, PLA2G1B, PLA2G4E, CYP3A43, PLA2G12A, CYP2E1, JMJD7-PLA2G4B, FADS2, CYP2C9, CYP3A7, CYP2C18,
ACSL1, PLA2G2D, PLA2G10, CYP2C8, PLA2G2A, PLA2G2F, ALOX15, AKR1B10, ELOVL2, PLA2G12B
